Organism: Homo sapiens
Source: DSigDB
Evidence: ChEMBL activity

Targets (1):
- EHMT2 (euchromatic histone lysine methyltransferase 2): Potency 11220.2 nM

Compound: ranitidine
